Relations of Homo sapiens ADAMTSL1 in curated interaction databases, through Pathway Commons

ADAMTSL1 interacts with ACOX1 (IntAct/BioGRID) [PMID 28514442, 33961781]; B3GLCT (IntAct/BioGRID) [PMID 28514442, 33961781]; CUL3 (BioGRID) [PMID 35563538]; DDRGK1 (BioGRID) [PMID 32807901]; FBN2 (IntAct/BioGRID) [PMID 28514442, 33961781]; FHL2 (IntAct/BioGRID) [PMID 28514442, 33961781]; GRN (IntAct/BioGRID) [PMID 28514442, 33961781]; RSPRY1 (IntAct/BioGRID) [PMID 28514442, 33961781]; WDCP (IntAct/BioGRID) [PMID 28514442, 33961781].